Organism: Homo sapiens
Source: Rat Genome Database Pathway Ontology annotations
Evidence codes: EXP inferred from experiment; TAS traceable author statement

Genes annotated directly (1):
- EGFR (epidermal growth factor receptor): EXP from SMPDB; TAS PMID:19733976

Pathway: gefitinib pharmacodynamics pathway
The pathway of gefitinib-target interactions and of the biochemical or physiological responses to drug. Gefitinib is the first selective inhibitor of EGFR whose mutations within the tyrosine kinase domain have been associated with hyperactive epidermal growth factor signaling in non-small cell lung cancers. Genetic variations can cause differences in the response of the organism to the drug.
Identifier: PW:0000871
Parent terms: is a gefitinib drug pathway
